microRNA set: Btn1a1
Species: Mus musculus
Database: miEAA, miRTarBase mature

microRNAs (7):
mmu-miR-1912-3p, mmu-miR-1941-3p, mmu-miR-329-3p, mmu-miR-3475-3p, mmu-miR-362-3p, mmu-miR-7a-5p, mmu-miR-7b-5p
